Organism: Homo sapiens
Source: Human Reference Atlas ASCT+B tables
Organ: ureter

Gene markers (3):
- MFAP4 (microfibril associated protein 4)
- STC1 (stanniocalcin 1)
- TNC (tenascin C)

Cell type: myofibroblast cell of ureter, ureter
Located in: lamina propria of ureter
